GO term: negative regulation of lipopolysaccharide-mediated signaling pathway
Species: Rattus norvegicus
Database: Gene Ontology annotations
Description: Any process that stops, prevents, or reduces the frequency, rate or extent of signaling in response to detection of lipopolysaccharide.
Identifier: GO:0031665
Synonyms: down regulation of lipopolysaccharide-mediated signaling pathway; down-regulation of lipopolysaccharide-mediated signaling pathway; downregulation of lipopolysaccharide-mediated signaling pathway; negative regulation of lipopolysaccharide-mediated signalling pathway; negative regulation of LPS-mediated signaling pathway
Parent terms: is a negative regulation of response to biotic stimulus; is a negative regulation of signal transduction; is a regulation of lipopolysaccharide-mediated signaling pathway; is a negative regulation of response to external stimulus
Regulates: negatively regulates lipopolysaccharide-mediated signaling pathway
Child terms with annotated genes: tolerance induction to lipopolysaccharide (2)
Aspect: biological process
Evidence codes: IEA electronic annotation; ISO sequence orthology; ISS sequence or structural similarity

Genes annotated directly (3):
- Prdx2 (peroxiredoxin 2): acts upstream of or within, ISO
- Nfkbil1 (NFKB inhibitor like 1): involved in, ISS; IEA; ISO
- Prdm1 (PR/SET domain 1): acts upstream of or within, ISO

Genes annotated directly: involved in, ISO (6):
Cactin, Defb21, Ltf, Ptpn6, Sirpa, Trib1

Further genes annotated to more specific terms (2):
Acod1, Tnfaip3
